GO term: regulation of ventricular cardiac muscle cell membrane repolarization
Species: Sus scrofa
Database: Gene Ontology annotations
Description: Any process that modulates the establishment or extent of a membrane potential in the polarizing direction towards the resting potential in a ventricular cardiomyocyte.
Identifier: GO:0060307
Synonyms: regulation of ventricular cardiac muscle cell repolarization; regulation of ventricular cardiomyocyte membrane repolarization
Parent terms: is a regulation of cardiac muscle cell membrane repolarization
Regulates: regulates ventricular cardiac muscle cell membrane repolarization
Child terms with annotated genes: regulation of membrane repolarization during ventricular cardiac muscle cell action potential (2)
Aspect: biological process
Evidence codes: IBA biological aspect of ancestor; IEA electronic annotation

Genes annotated directly (5):
- KCNE5 (potassium voltage-gated channel subfamily E regulatory subunit 5): involved in, IBA; IEA
- KCNE1 (potassium voltage-gated channel subfamily E regulatory subunit 1): involved in, IBA; IEA
- KCNE2 (potassium voltage-gated channel subfamily E regulatory subunit 2): involved in, IBA; IEA
- KCNE4 (potassium voltage-gated channel subfamily E regulatory subunit 4): involved in, IBA
- SCN4B (sodium voltage-gated channel beta subunit 4): involved in, IBA

Genes annotated directly: involved in, IEA (7):
- AKAP9 (A-kinase anchoring protein 9)
- ANK2 (ankyrin 2)
- CACNA2D1 (calcium voltage-gated channel auxiliary subunit alpha2delta 1)
- CAV3 (caveolin 3)
- CDK5RAP1 (CDK5 regulatory subunit associated protein 1)
- KCNH2 (potassium voltage-gated channel subfamily H member 2)
- KCNQ1 (potassium voltage-gated channel subfamily Q member 1)

Further genes annotated to more specific terms (2):
RNF207, CASQ2
